peptide hormone secretion
Macaca mulatta, Gene Ontology annotations

The regulated release of a peptide hormone from a cell.

Identifier: GO:0030072
Parent terms: is a peptide secretion; is a hormone secretion; is a nitrogen compound transport
Child terms with annotated genes: insulin secretion (18); growth hormone secretion (3); ghrelin secretion (1); prolactin secretion (1)
Aspect: biological process
Evidence codes: IEA electronic annotation

Genes annotated directly (3):
- EDN1 (endothelin 1): involved in, IEA
- EDN3 (endothelin 3): involved in, IEA
- EXOC3L1 (exocyst complex component 3 like 1): involved in, IEA

Further genes annotated to more specific terms (23):
CDK16, CPLX1, CPLX3, FFAR4, FSHB, FSHR, GHRH, HNF1A, HNF1B, MAFA, PARK7, PRKACA, PTPRN, PTPRN2, RAB11B, RAB11FIP2, RAB1A, RAB3A, SLC30A8, SNAPIN, SNX19, STX1A, VIP
